Wnt protein secretion
Xenopus tropicalis, Gene Ontology annotations

The controlled release of a Wnt protein from a cell.

Identifier: GO:0061355
Parent terms: is a protein secretion; is a signal release
Aspect: biological process
Evidence codes: IBA biological aspect of ancestor

Genes annotated directly (2):
- porcn (porcupine O-acyltransferase): involved in, IBA
- wls (wntless Wnt ligand secretion mediator): involved in, IBA
